2-(3-amino-3-carboxypropyl)histidine synthase complex
Xenopus laevis, Gene Ontology annotations

A protein complex capable of catalysing the transfer of the 3-amino-3-carboxypropyl group from S-adenosyl-L-methionine (SAM) to the histidine residue of translation elongation factor 2 (EF2), which is the first step in the biosynthesis of diphthamide. The complex is a Dph2 homodimer in archaea and a Dph1-Dph2 heterodimer in eukaryotes.

Identifier: GO:0120513
Synonyms: Dph1-Dph2 complex
Parent terms: is a transferase complex
Aspect: cellular component
Evidence codes: ISS sequence or structural similarity

Genes annotated directly (2):
- dph1.L (diphthamide biosynthesis 1 L homeolog): part of, ISS
- dph2.L (diphthamide biosynthesis 2 L homeolog): part of, ISS
